Pathway: Mequitazine H1-Antihistamine Action
Species: Rattus norvegicus
Database: SMPDB, Enrichment Map gene sets
Identifier: SMP0059720
Note: members projected from human orthologs

Genes (7):
Prkcb, Gnaq, Hrh1, Itpr1, Nfkb1, Gnb1, Plcb1
